Organism: Gallus gallus
Source: Gene Ontology annotations
Aspect: cellular component
Evidence codes: IBA biological aspect of ancestor; IEA electronic annotation

Genes annotated directly (2):
- CENPI (centromere protein I): part of, IBA; IEA
- CENPQ (centromere protein Q): part of, IBA

Genes annotated directly: part of, IEA (11):
CENPS, CENPU, CENPH, CENPW, CENPO, CENPP, ITGB3BP, CENPM, CENPK, CENPL, ORC2

GO term: inner kinetochore
The region of a kinetochore closest to centromeric DNA which contains many CENP proteins organized in various subcomplexes including CENP-C, CENP-LN, CENP-HIKM, CENP-OPQUR and CENP-TWSX, but excluding the CENP-A containing heterochromatin.
Identifier: GO:0000939
Synonyms: condensed chromosome inner kinetochore; condensed nuclear chromosome inner kinetochore; inner kinetochore of condensed chromosome; inner kinetochore of condensed nuclear chromosome
Parent terms: is a protein-containing complex; part of kinetochore
Child terms with annotated genes: Mis6-Sim4 complex (1)
